# Nlrp3 (NLR family, pyrin domain containing 3)

Organism: Mus musculus
Source: ChIP-Atlas target genes
Method: ChIP-seq peaks within 5 kb of the transcription start site, averaged over public experiments; at most 1,000 genes are listed

Genes ranked by mean peak score (8):
Tcstv3, Cldn34d, Brox, Aida, Tmem125, Il1b, Tnf, Il6
